GO term: extracellular vesicle
Species: Danio rerio
Database: Gene Ontology annotations
Description: Any vesicle that is part of the extracellular region.
Identifier: GO:1903561
Parent terms: is a vesicle; is a extracellular membrane-bounded organelle
Child terms with annotated genes: extracellular exosome (4); prominosome (1); apoptotic body (1)
Aspect: cellular component
Evidence codes: IBA biological aspect of ancestor; IEA electronic annotation; ISS sequence or structural similarity

Genes annotated directly (1):
- phospho1 (phosphoethanolamine/phosphocholine phosphatase 1): located in, ISS; IEA

Genes annotated directly: is active in, IBA (4):
apoa1a, apoa1b, apoeb, zgc:162608

Further genes annotated to more specific terms (6):
ybx1, gprc5ba, wnt8a, rbmx, cd9a, prom1a
